Organism: Mus musculus
Source: Alliance of Genome Resources curated wild-type expression
Aspect: anatomical structure

Genes expressed here (21):
- Meox2 (mesenchyme homeobox 2): (TS23, RNA in situ) PMID:9118475; (TS20, immunohistochemistry) PMID:9118475; 3 more
- Tbx20 (T-box 20): (TS23, RNA in situ) PMID:23314057
- Dmpk (dystrophia myotonica-protein kinase): (TS22, RNA in situ) PMID:15598648
- Ntn1 (netrin 1): (TS22, RNA in situ) PMID:40578544; (TS21, RNA in situ) PMID:40578544
- Hey2 (hairy/enhancer-of-split related with YRPW motif 2): (TS24, RNA in situ) PMID:23314057; (TS23, RNA in situ) PMID:23314057; 1 more
- Mycn (Mycn proto-oncogene, bHLH transcription factor): (TS23, RNA in situ) PMID:23314057; (TS20, RNA in situ) PMID:23314057
- Tpm1 (tropomyosin 1, alpha): (TS22, immunohistochemistry) PMID:33968922
- Myl7 (myosin, light polypeptide 7, regulatory): (TS20, immunohistochemistry) PMID:29444209; (TS23, immunohistochemistry) PMID:29444209; 1 more
- Meis1 (Meis homeobox 1): (TS24, knock-in reporter) PMID:39691060
- Ccnd2 (cyclin D2): (TS22, immunohistochemistry) PMID:19401331
- Sema3a (sema domain, immunoglobulin domain (Ig), short basic domain, secreted, (semaphorin) 3A): (TS22, knock-in reporter) PMID:29403069; (TS20, knock-in reporter) PMID:29403069
- Ednra (endothelin receptor type A): (TS22, RNA in situ) PMID:25050930
- Tnnt2 (troponin T2, cardiac): (TS22, immunohistochemistry) PMID:33968922
- Gja1 (gap junction protein, alpha 1): (TS23, immunohistochemistry) PMID:12064615
- Gja5 (gap junction protein, alpha 5): (TS20, immunohistochemistry) PMID:12619874; (TS23, immunohistochemistry) PMID:12619874; 1 more
- Mki67 (antigen identified by monoclonal antibody Ki 67): (TS22, immunohistochemistry) PMID:33968922
- Rnf4 (ring finger protein 4): (TS23, knock-in reporter) PMID:20696907
- Scn5a (sodium channel, voltage-gated, type V, alpha): (TS24, immunohistochemistry) PMID:23872634
- Shroom3 (shroom family member 3): (TS28, knock-in reporter) PMID:40920782; (TS22, knock-in reporter) PMID:40920782
- Gjc1 (gap junction protein, gamma 1): (TS20, immunohistochemistry) PMID:12064615; (TS28, immunohistochemistry) PMID:12064615; 2 more
- Mest (mesoderm specific transcript): (TS24, RNA in situ) PMID:12242721; (TS22, RNA in situ) PMID:12242721

Further genes annotated to more specific terms (3):
- Cybb (cytochrome b-245, beta polypeptide)
- Kdr (kinase insert domain protein receptor)
- Nox4 (NADPH oxidase 4)

Structure: compact myocardium
Identifier: EMAPA:36722
Parent terms: is a myocardium layer; part of cardiac muscle tissue
Child terms with annotated genes: ventricle compact myocardium (3)
